Organism: Macaca mulatta
Source: Gene Ontology annotations
Aspect: biological process
Evidence codes: IEA electronic annotation

Genes annotated directly (2):
- AP3B1 (adaptor related protein complex 3 subunit beta 1): involved in, IEA
- NXPE3 (neurexophilin and PC-esterase domain family member 3): involved in, IEA

GO term: response to Gram-positive bacterium
Any process that results in a change in state or activity of a cell or an organism (in terms of movement, secretion, enzyme production, gene expression, etc.) as a result of a stimulus from a Gram-positive bacterium.
Identifier: GO:0140459
Parent terms: is a response to bacterium
